Organism: Bos taurus
Source: Gene Ontology annotations
Aspect: molecular function
Evidence codes: IEA electronic annotation; ISS sequence or structural similarity

Genes annotated directly (2):
- NOX5: enables, IEA
- CYBB (cytochrome b-245 beta chain): enables, ISS; IEA

GO term: superoxide-generating NADPH oxidase activity
Catalysis of the reaction: NADPH + 2 O2 = H+ + NADP+ + 2 superoxide.
Identifier: GO:0106292
Parent terms: is a superoxide-generating NAD(P)H oxidase activity
